Gene set: lta
Species: Homo sapiens
Database: Harmonizome dataset GeneRIF Biological Term Annotations
Description: lymphotoxin alpha. The encoded protein, a member of the tumor necrosis factor family, is a cytokine produced by lymphocytes. The protein is highly inducible, secreted, and forms heterotrimers with lymphotoxin-beta which anchor lymphotoxin-alpha to the cell surface. This protein also mediates a large variety of inflammatory, immunostimulatory, and antiviral responses, is involved in the formation of secondary lymphoid organs during development and plays a role in apoptosis. Genetic variations in this gene are associated with susceptibility to leprosy type 4, myocardial infarction, non-Hodgkin's lymphoma, and psoriatic arthritis. Alternatively spliced transcript variants have been observed for this gene. [provided by RefSeq, Jul 2012] (NCBI Entrez Gene Database, 4049)
Set type: biological term
Association: gene-biological term associations from literature-supported statements describing functions of genes
Measurement: association by literature curation

Genes (22):
- RIPK1 (receptor interacting serine/threonine kinase 1)
- TLR4 (toll like receptor 4)
- CCL2 (C-C motif chemokine ligand 2)
- LAMTOR5 (late endosomal/lysosomal adaptor, MAPK and MTOR activator 5)
- LST1 (leukocyte specific transcript 1)
- LBP (lipopolysaccharide binding protein)
- NOS2 (nitric oxide synthase 2)
- NDUFA2 (NADH:ubiquinone oxidoreductase subunit A2)
- AGER (advanced glycosylation end-product specific receptor)
- PTGS2 (prostaglandin-endoperoxide synthase 2)
- LTA (lymphotoxin alpha)
- HLA-DRB1 (major histocompatibility complex, class II, DR beta 1)
- CD14 (CD14 molecule)
- IL1A (interleukin 1 alpha)
- LGALS2 (galectin 2)
- LY96 (lymphocyte antigen 96)
- TLR6 (toll like receptor 6)
- TNF (tumor necrosis factor)
- FGF7 (fibroblast growth factor 7)
- TLR2 (toll like receptor 2)
- CD36 (CD36 molecule (CD36 blood group))
- PTAFR (platelet activating factor receptor)
